Organism: Drosophila melanogaster
Source: FlyBase phenotype annotations (phenotypic class, or the anatomical structure affected)

Genes whose perturbation gives this phenotype (13):
- Ir67a (Ionotropic receptor 67a): Ir67a<MI11288> PMID:41192484
- trpl (transient receptor potential-like): trpl<MB03075> PMID:24013593; trpl<302> PMID:24013593
- Ir94f (Ionotropic receptor 94f): Ir94f<MI00928> PMID:38278077
- Gr8a (Gustatory receptor 8a): Gr8a<1> PMID:22279227
- Ir7a (Ionotropic receptor 7a): Ir7a<1> PMID:30726729
- Gr22e (Gustatory receptor 22e): Gr22e<LL05566> (adult stage) PMID:35346814
- Ir76b (Ionotropic receptor 76b): Ir76b<1> PMID:38278077; Ir76b<1> PMID:41192484
- Ir25a (Ionotropic receptor 25a): Ir25a<2> PMID:38278077; Ir25a<2> PMID:41192484
- Gr98a (Gustatory receptor 98a): Gr98a<1> (adult stage) PMID:35346814
- Ir51b (Ionotropic receptor 51b): Ir51b<c00387> PMID:38278077; Ir51b<c00387> PMID:41192484
- Gr9a (Gustatory receptor 9a): Gr9a<1> (adult stage) PMID:35346814
- alka (alkaliphile): alka<1> PMID:36941450
- Ir7g (Ionotropic receptor 7g): Ir7g<MI06687> PMID:38278077; Ir7g<MI06687> PMID:41192484

Phenotype: short labellar taste bristle S-a
Bitter-sensitive short labellar taste bristle that detects a wide range of bitter stimuli, with a smaller response to most stimuli than the S-b group (Weiss et al., 2011).
Identifier: FBbt:00048161
Synonyms: broad bitter-sensitive labellar taste bristle S-a; S-a sensillum
Parent terms: is a short labellar taste bristle; is a bitter-sensitive labellar taste bristle
